Organism: Rattus norvegicus
Source: miEAA, GO Annotations indirect mature

microRNAs (1):
rno-miR-503-5p

microRNA set: substrate localization to autophagosome (GO:0061753)
